Gene set: Golgi Transport
Species: Homo sapiens
Database: Enrichr library Elsevier Pathway Collection
Set type: genes taking part in a curated pathway
Resource: http://www.transgene.ru/disease-pathways/

Genes (20):
- ARF1 (ARF GTPase 1)
- ARFGAP1 (ARF GTPase activating protein 1)
- ERGIC1 (endoplasmic reticulum-golgi intermediate compartment 1)
- ERGIC2 (ERGIC and golgi 2)
- ERGIC3 (ERGIC and golgi 3)
- GAPDH (glyceraldehyde-3-phosphate dehydrogenase)
- GBF1 (golgi brefeldin A resistant guanine nucleotide exchange factor 1)
- PREB (prolactin regulatory element binding)
- RAB1A (RAB1A, member RAS oncogene family)
- RAB2A (RAB2A, member RAS oncogene family)
- RAB6A (RAB6A, member RAS oncogene family)
- SEC13 (SEC13 homolog, nuclear pore and COPII component)
- SEC16A (SEC16 homolog A, endoplasmic reticulum export factor)
- SEC23A (SEC23 homolog A, COPII component)
- SEC24B (SEC24 homolog B, COPII component)
- SEC24C (SEC24 homolog C, COPII component)
- SEC24D (SEC24 homolog D, COPII component)
- SEC31A (SEC31 homolog A, COPII component)
- SEC31B (SEC31 homolog B, COPII component)
- TRAPPC3 (trafficking protein particle complex subunit 3)
